PMC7936245 F4
Homo sapiens, Enrichr library PFOCR Pathways 2023

Study: PMC7936245
Set type: genes read from a pathway figure of a published paper
Resource: https://pfocr.wikipathways.org/

Genes (11):
SPDL1, CCL12, CCL2, FGF23, PTH, CYP27B1, SIRT1, NLRP3, STAT3, CYP24A1, HIF1A
